Transcription factor: HOXB13 (homeobox B13)
Species: Homo sapiens
Database: ChEA3 tissue library, colon
Content: genes co-expressed with the factor in samples of this tissue

Co-expressed genes (300):
ST6GALNAC6, FAM3D, SLC60A1, PRAC1, RHBDL2, PYY, ITM2C, CAPN13, B3GNT7, CLDN8, SLPI, TTC39A, SIDT1, GCG, MMP28, RETREG1, TTLL6, SPINK5, UCN3, NEU4, GAL3ST2, ATOH1, CST3, NXPE4, DBNDD2,
C9orf152, PRAC2, RNASE1, FEV, TSPAN1, CA7, BCAS1, PRR15L, ANG, SPIB, DSCAML1, LGALS2, SCAMP2, AGR3, PRSS8, PGCKA1, B3GNT6, ENTPD8, TMEM98, CRB3, FUT6, TMEM72, BCL2L14, SLC35A4, TMC4,
B3GNT3, ST6GALNAC1, SGSM3, ZG16, CXCL14, FFAR4, YIPF2, GLDN, MARCHF3, GPR15LG, ZNRF2, ABHD14B, RNF5, FOXA2, INSL5, ILDR1, H2AJ, IP6K2, IL10RB, PRRG2, LGALS3, SLC45A3, FMOD, CHMP6, RP11-26J3.4,
CCL28, OTOP2, PTTG1IP, PRSS3, HEPACAM2, PCTP, RAB27A, TBX10, RAB2A, CCL15-CCL14, SLC39A11, PLPP6, LXN, MIR1199, TCTA, WFDC2, GALNT8, STYK1, CPTP, SSH3, TBC1D10A, TMEM176B, TAPBPL, GPR35, RPH3AL,
SPON1, S100A10, ATP6V0D1, VSIG2, SLC37A1, PARM1, TMBIM4, ABHD11, HDAC11, STX18, MT1E, ISX, ANKS4B, NXPE1, CPT2, PIP4K2C, ZFPL1, CNKSR1, SLC39A8, FRZB, SCNN1B, C1orf210, TMPRSS4, CA1, DHRS4,
BBS1, IL17RE, PLPBP, USP30, CHST5, COPE, MAP1LC3A, MFSD6L, NDUFB4, B3GNT8, TCN2, ZBTB7C, SIRAL1, TMEM9B, TMEM125, SMCO4, PEX16, GATA6, SQOR, IQSEC2, RAB11B, SPINK1, PEX11B, SMAP1, RP11-77K12.7,
KCTD14, RAB40B, MAPK7, PIP5K1B, RP4-613B23.5, LYPLA2, UNC5C, ANO7, AC009014.3, MCEE, AUP1, PDSS2, RP11-561C5.4, ST6GALNAC4, BIN3, PDLIM1, NHSL1, AC011513.3, OGDH, PPDPF, PARP3, STXBP2, SMIM15, ACHE, RORC,
GORASP1, SUCLG1, RP11-655M14.14, STARD5, MIF4GD, CPNE8, HOXD11, C11orf86, TSTD1, GRN, NDUFA10, CAAP1, TNFSF13, PIGR, CRYBA2, PHGR1, DAD1, CCDC159, FAM177B, ZNF706, TMEM176A, LAMTOR1, DHRS4L2, COMMD7, PIK3R2,
CKMT1B, COA3, WDR83OS, NUDT16L2P, CBLC, YIPF1, MRPL34, ALAD, FAM162A, STX5, EPN3, CREB3L1, GALT, MS4A12, ETHE1, NGEF, SYNJ2BP-COX16, ABCC11, CASP6, ARAF, MANSC1, RP11-20I23.3, COG1, CAPG, GCNT3,
TMEM171, CASZ1, BAK1, RP11-80H5.5, NUPR1, CUX1, DCAF6, PIN1, BRK1, TRIM3, NDUFA12, SMPDL3A, NDUFA7, TMEM238L, PLBD1, DCAKD, SPECC1L, SHD, CALML4, AC104532.2, GNG5, RP11-77K12.1, COX5B, PRR13, FSAF1,
UBE2L5, FXYD1, VDR, ZNF606, COXFA4L3, C6orf136, CNPPD1, CYSTM1, MPC1, MIEN1, PRXL2B, MED16, FUT2, AKAP7, BLOC1S1, SMIM19, VSTM2A, NDUFA3, ZCCHC10, RNLS, GIPC1, ATAT1, GSS, FXYD3, TMSB4XP4,
BAD, ENTPD6, ZDHHC12, ACO2, REEP4, MOGAT2, NOX1, ARF3, BFAR, PPCS, SNORC, TIMMDC1, LRRC26, ETFRF1, MRPL43, RP11-255H23.2, OST4, B3GALT5, RDH5, CTD-2105E13.6, POLD4, GLOD5, NDUFC2-KCTD14, SLC29A3, CDK2AP2
